Relations of Homo sapiens KHDRBS3 in curated interaction databases, through Pathway Commons

KHDRBS3 interacts with AATF (BioGRID) [PMID 31363146]; AQP1 (IntAct/BioGRID) [PMID 32296183]; ATF1 (BioGRID) [PMID 21988832]; ATXN2 (BioGRID) [PMID 26344197]; BAHD1 (IntAct/BioGRID) [PMID 16189514, 25416956]; BMI1 (IntAct/BioGRID) [PMID 24457600, 34316702]; CACNA1A (IntAct/BioGRID) [PMID 21078624]; CCDC187 (BioGRID) [PMID 32296183]; CCDC33 (IntAct/BioGRID) [PMID 10688190, 16189514, 19447967]; CFAP141 (BioGRID) [PMID 33961781]; CIT (BioGRID) [PMID 31586073]; CNNM3 (IntAct/BioGRID) [PMID 32296183]; CPSF7 (BioGRID) [PMID 34133714]; CUL9 (BioGRID) [PMID 31343991]; DMRT3 (IntAct/BioGRID) [PMID 25416956]; DOCK2 (IntAct/BioGRID) [PMID 32296183]; EHHADH (BioGRID) [PMID 33961781]; ELAVL1 (BioGRID) [PMID 29395067]; FBXO32 (BioGRID) [PMID 21725612]; FBXO7 (BioGRID) [PMID 27503909]; FBXW11 (BioGRID) [PMID 25515538]; FUS (BioGRID) [PMID 21988832]; FXR1 (IntAct/BioGRID) [PMID 21653829]; G3BP1 (BioGRID) [PMID 26777405]; HBZ (IntAct/BioGRID) [PMID 32296183].
KHDRBS3 interacts with HNRNPC (IntAct/BioGRID) [PMID 10688190, 19447967]; HNRNPK (IntAct/BioGRID) [PMID 16189514, 22365833, 32296183, 34133714]; HNRNPR (BioGRID) [PMID 26344197, 34133714]; IFI16 (BioGRID) [PMID 25693804]; INPP5D (IntAct/BioGRID) [PMID 25416956, 32296183]; KHDRBS1 (IntAct/BioGRID) [PMID 16474851, 22365833, 31413325, 33961781]; KHDRBS2 (IntAct/BioGRID) [PMID 16189514, 17643375, 28514442, 32296183, 33961781, 34133714]; KIF14 (BioGRID) [PMID 31586073]; KIF20A (BioGRID) [PMID 31586073]; L1TD1 (IntAct) [PMID 25702638]; LMNTD2 (IntAct/BioGRID) [PMID 32296183]; LNX1 (IntAct/BioGRID) [PMID 16189514, 29892012]; MALL (BioGRID) [PMID 33961781]; MARK4 (IntAct/BioGRID) [PMID 25416956]; METTL14 (IntAct/BioGRID) [PMID 29507755]; METTL3 (IntAct/BioGRID) [PMID 29507755]; MYC (BioGRID) [PMID 35013218]; MYCN (BioGRID) [PMID 35013218]; MYPOP (IntAct/BioGRID) [PMID 32296183]; NCOA5 (BioGRID) [PMID 25416956]; NELFB (IntAct/BioGRID) [PMID 20195357]; NUDT18 (IntAct/BioGRID) [PMID 16189514]; OGT (BioGRID) [PMID 32994395]; PCDHB14 (IntAct/BioGRID) [PMID 32296183]; PCNA (IntAct) [PMID 26030842].
KHDRBS3 interacts with PPP1R13B (BioGRID) [PMID 16474851]; PRMT1 (BioGRID) [PMID 12529443, 34728620]; PRPF31 (IntAct/BioGRID) [PMID 25416956, 25910212]; PRR3 (IntAct/BioGRID) [PMID 32296183]; PSMA1 (IntAct/BioGRID) [PMID 32296183]; PSMD14 (BioGRID) [PMID 30745168]; PSMF1 (IntAct/BioGRID) [PMID 10688190, 16189514, 19447967]; PTBP2 (IntAct/BioGRID) [PMID 22365833]; PTCH1 (BioGRID) [PMID 26885983]; RAF1 (BioGRID) [PMID 36244648]; RARRES1 (BioGRID) [PMID 33961781]; RASAL3 (IntAct/BioGRID) [PMID 32296183]; RASD1 (IntAct/BioGRID) [PMID 32296183]; RBBP6 (IntAct/BioGRID) [PMID 18230642, 18624398]; RBM3 (IntAct/BioGRID) [PMID 32296183]; RBM7 (IntAct/BioGRID) [PMID 10688190, 16189514, 19447967]; RBMX (IntAct/BioGRID) [PMID 16189514, 32296183, 34133714]; RFC3 (IntAct/BioGRID) [PMID 32296183]; RPAP2 (BioGRID) [PMID 17643375]; RPH3AL (IntAct/BioGRID) [PMID 32296183]; SERPINB5 (BioGRID) [PMID 21725612]; SF1 (IntAct) [PMID 26420826]; SGSM2 (IntAct/BioGRID) [PMID 16169070]; SHANK3 (IntAct/BioGRID) [PMID 21653829]; SIAH1 (IntAct/BioGRID) [PMID 15163637, 16189514, 23208506].
KHDRBS3 interacts with SNRPA (BioGRID) [PMID 35271311]; SNRPC (IntAct/BioGRID) [PMID 22365833]; SNX18 (IntAct/BioGRID) [PMID 32296183]; SYNCRIP (BioGRID) [PMID 26344197]; TRIM25 (IntAct) [PMID 20064372]; TRIM31 (BioGRID) [PMID 34650049]; TRIM67 (BioGRID) [PMID 36215168]; TSGA10IP (IntAct/BioGRID) [PMID 32296183]; TUBA8 (BioGRID) [PMID 33961781]; TYK2 (IntAct/BioGRID) [PMID 32296183]; U2AF2 (IntAct/BioGRID) [PMID 22365833]; WWP2 (BioGRID) [PMID 35331737]; YTHDC1 (IntAct/BioGRID) [PMID 25416956, 32296183]; ZBTB10 (BioGRID) [PMID 30629181]; ZC3H18 (BioGRID) [PMID 29298432]; ZNF326 (IntAct/BioGRID) [PMID 32296183]; ZNF408 (IntAct/BioGRID) [PMID 16189514, 32296183]; ZNF575 (IntAct/BioGRID) [PMID 32296183]; ZNF580 (IntAct/BioGRID) [PMID 32296183]; ZNF688 (BioGRID) [PMID 26871637]; ZNF785 (BioGRID) [PMID 26871637].